Set: MYB
Species: Homo sapiens
Database: Harmonizome dataset MotifMap Predicted Transcription Factor Targets
Description: v-myb avian myeloblastosis viral oncogene homolog. This gene encodes a transcription factor that is a member of the MYB family of transcription factor genes. The protein contains three domains, an N-terminal DNA-binding domain, a central transcriptional activation domain and a C-terminal domain involved in transcriptional repression. This protein plays an essential role in the regulation of hematopoiesis and may play a role in tumorigenesis. Alternative splicing results in multiple transcript variants. [provided by RefSeq, Jun 2009] (NCBI Entrez Gene Database, 4602)
Set type: transcription factor
Association: target gene-transcription factor associations predicted using known transcription factor binding site motifs
Measurement: association by computational motif search

Genes (2):
HCN4, TMEM115
